Kinase: MAPK6 (mitogen-activated protein kinase 6)
Species: Homo sapiens
Database: KEA3, PhosphoNetworks.rawKSI library
Content: substrates found on protein microarrays (PhosphoNetworks)

Substrates (105):
ARHGAP20 ASAP3 BCL3 BFAR BPNT1 CAMK2A CAMKK1 CHEK2 CLK1 CRY1 CSNK1G2 CSRP3 CSTF2T CXXC1 DAPK2 DAZAP1 DRAM1 EIF2AK2 ERCC6L FEV FGR FOXP4 GADD45A GPBP1L1 GRK5
H2BC15 HES1 HIRIP3 HPCA HSFX1 IFI27 IRF3 KCNIP1 KHNYN KLHL25 MAGEA12 MAGEA6 MAGEA9 MAPK7 MBNL3 MDFI MDM2 MDM4 MIS18BP1 MLX MTA1 MXD1 MYRF NACC2 NAT8
NCBP2 NDUFB4 NFATC3 NFATC4 NOC2L NOL7 NRIP2 NUP107 NUP133 NUP42 OLIG3 ORC1 OTUD7B PAGE4 PBX2 PDLIM5 PDS5A PHB2 POLK PPP1R13L PPP2R1A PRDM1 PRIM2 PRKACA PRKD2
PTBP1 RBM46 RCC1 RECQL5 RFX3 RXRG SARS1 SFMBT1 SMAD4 SMYD5 SNRPB SOX10 SOX30 SSBP3 SSBP4 SSX4 STK16 TAF6 TEAD3 VAMP4 VHL WDR45B WWP1 ZBED1 ZIC4
ZNF485 ZNF606 ZNF630 ZSCAN20 ZYX
